MALME-3M cell
Homo sapiens, Enrichr library Tissue Protein Expression from ProteomicsDB

Set type: proteins with high abundance in a cell line or tissue by mass spectrometry
Resource: https://www.proteomicsdb.org/

Genes (301):
ABCC10, ABCC2, ABCG5, ACVR2B, ADAMTS3, ADAMTS9, ADARB2, ADCK2, ADCK5, ADGRG3, ADM, AMIGO2, ANKRD39, ANKS1B, AP5S1, APH1A, ARAP3, ARHGEF40, ARID1B, ARL5A, ARMC7, ATG101, ATP6V0D2, ATPSCKMT, B3GALT6,
B9D2, BACE2, BARX2, BCAN, BCL2A1, BDP1, BEST1, BEX4, BMP15, BRD10, BRI3, BUB1, C2CD4B, C5orf34, C6orf136, C8orf48, CABLES1, CAMSAP1, CAPRIN2, CARD16, CCNL2, CD300LD-AS1, CDKN1A, CEP135, CEP55,
CERS4, CLCN3, CLIP4, CLN3, CNIH3, CNKSR1, CNKSR2, CNOT6L, CNTN6, COQ10A, COX10, CRACD, CREB1, CRLF2, CTDSPL, CUL9, CYP4V2, CYTL1, DCT, DGKD, DIP2C, DISC1, DMGDH, DNAJA4, DOT1L,
DRC11, DRC5, DSCAML1, DSTYK, DTL, DUSP15, DUSP18, EBLN2, EFR3B, ELOVL2, EMC9, ENTPD6, ERBB3, ERFE, FAM182A, FAM186B, FBXO15, FBXW2, FBXW9, FCRLA, FES, FEZF2, FMN1, FNIP1, FREM1,
FRMD4A, FRMD6, FRMD7, GABRP, GAPDHS, GAS7, GBA1, GJB3, GLDN, GOLM2, GP2, GPR143, GPR155, GRAMD4, GTF2H2, HCRTR1, HIC1, HMGCR, HOXB13, HOXB7, HTR7, IFNA2, IFT56, IGSF9, INSIG1,
IRF4, ITGA8, ITPRIP, KCNN2, KIF16B, KIF24, KIRREL1, KIT, KLK1, L3MBTL4, LAMB4, LEPROT, LINC00482, LMBRD2, LOXHD1, LRRIQ4, LRRTM1, LZTS1, MACIR, MAFF, MAP3K3, MERTK, METTL14, MFSD12, MIA,
MLANA, MNT, MRS2, MTFMT, MTIF3, MYL10, NAB2, NAGPA, NAIP, NAPEPLD, NDE1, NDUFAF8, NEFH, NHEJ1, NHSL2, NLK, NLRP13, NOAZFP, NPR1, NSG1, NTS, ORAI1, OSM, OTX1, PANK2,
PCBP4, PEX26, PFKFB3, PGR, PHF20, PHOSPHO1, PIGA, PIGB, PIGX, PIK3CD, PIK3CD-AS1, PLP1, PLXNC1, PMEL, POLR2M, PPP1R13B, PRAME, PRODH, PTPRE, PXDC1, R3HCC1, RAB36, RADX, RALGPS2, RANBP10,
RAPGEFL1, RFLNB, RNF167, RNF39, RPGRIP1, RPP25, RTP3, RUSC1, SACK1C, SEC16B, SEC22C, SEMA4C, SH2D5, SIPA1L3, SIRAL2, SLC16A6, SLC18B1, SLC19A2, SLC23A2, SLC24A5, SLC2A10, SLC33A2, SLC35B3, SLC35D2, SLC37A3,
SLC39A12, SLC49A4, SLC5A3, SLC9C2, SMPDL3A, SNX25, SOX5, ST3GAL6, STAP2, STIM2, STIMATE, STRC, SVEP1, SZT2, TAF1C, TET2, TET3, TEX261, TEX9, TH, TINF2, TM2D3, TM7SF3, TMC8, TMEM115,
TMEM140, TMEM163, TMEM168, TMEM17, TMEM18, TMEM98, TPCN1, TRGV3, TRIB1, TRMT1L, TRMT61B, TRPV4, TRUB2, TSNAXIP1, TSPAN9, TTC13, TTC6, TTYH2, TUBA4B, TUBG2, TYR, UGCG, UNC80, USP22, USP26,
VGF, VPS13B, VWA3B, WASH6P, WDR17, WIPI1, ZBED3, ZBTB46, ZBTB6, ZDHHC16, ZFYVE27, ZKSCAN1, ZNF324, ZNF341, ZNF37A, ZNF41, ZNF425, ZNF428, ZNF43, ZNF436, ZNF483, ZNF675, ZNF681, ZNF688, ZNF831,
ZNF862
